Organism: Homo sapiens
Source: ChEA3 tissue library, prostate
Content: genes co-expressed with the factor in samples of this tissue

Co-expressed genes (300):
FOSL2 GADD45B EGR1 IL4R ZSWIM4 SOCS3 ZFP36L1 ZFP36 EMP1 PIM1 IRF1 PPP1R15A ETS2 CSRNP1 FRMD4B KLF4 JUNB TGIF1 NFKBIZ ATF3 ITPKC DUOX1 FOSB KLF10 FBXO32
EVA1C NFIL3 ADAMTS9 GABRE ITPRIP MAML2 NDEL1 PELI1 RNF152 AUTS2 CYTH1 KLF6 TIPARP TPM4 DUSP1 FHL2 ADAMTS4 NR4A2 BCL3 ELF3 PLAGL1 A4GALT FOS BCL2 TEAD3
NR4A3 TSC22D2 SIK3 PALLD AOPEP KANK1 SNX33 BCL6 YBX3 ATXN7 JUN EPAS1 SLC2A3 TNFAIP3 VMP1 ZNF655 ZFP36L2 NPAS2 MUC4 LPAR6 PNRC1 ARID5A PRDM1 PER2 APOL1
RBPMS ETV6 BTG2 SYTL4 RGS12 COL27A1 PFKFB3 PML DUSP5 GABRP KRT17P1 TRAF3IP2 MCC ZNF331 PDLIM4 STAT6 STOM CEBPD RBMS1 TRIB1 HLA-E ANKLE2 MAP3K8 CD93 EGR3
EGR2 IER2 KSR1 SHROOM4 IRF2 PITPNC1 ZNF516 SELE CRISPLD2 SIK1 SLC12A4 ADM SMAD3 DST PLEKHG2 CX3CL1 INPP1 AMPD3 HES1 CHD2 PLEKHM1P1 PLSCR1 DUOXA1 GRHL1 NLRP1
RASGEF1B KLF7 ITGA5 ATXN1 RUNX1 FAM110C FOXO1 FGFR2 GTPBP1 FGFR1 MYO9B PHLDB2 SUSD6 PLEKHG1 EYA2 NEDD9 ZNF750 NFE2L2 TRAF1 THSD4 DENND2B TYMP TACSTD2 TEP1 SPTBN1
TRIM38 PRSS22 NFATC2 XYLT1 WEE1 SVIL AHNAK REV1 PLEKHM1 CYP3A5 SCHIP1 ALPK1 HECA MAP3K4 MTUS1 APOL6 STAT5A SMIM5 KLF3 NFATC1 SAMD4A SLMAP EOGT PISD ATP2B4
KLF2 DGKA ERC1 MRNIP NTN4 MIDEAS SMURF1 PRKD2 FILIP1L RP11-631M6.3 KRT17P2 THBS1 RNF217 KCNK6 PPP1R13L CEP95 INSR GSAP CCN1 LARGE1 AKAP13 CDC50B WSB1 KRT23 NAV2
SRPX2 SPRY1 LRRC4 CFLAR PIK3IP1 USP53 CLIC6 HIC1 JUND B3GNT5 NR1D1 IFFO2 MTSS1 PLEKHA2 PSTPIP2 NLGN4Y SOD2 SYNE1 PHF1 ARHGAP26 DDX3Y AC069513.1 WFDC2 EPS8L1 LIF
NHS PDLIM3 TIMP3 PLEKHH2 CH507-42P11.8 ZNF83 RNF213 GRB7 ARAP2 FAM120B RND1 NFKBID SLC8B1 PXDC1 TCF7 KLF5 NR4A1 CARINH AKNA SH3TC1 ZNF160 DLC1 SERPINB1 ARHGEF40 APOL2
REL KIAA1217 SNX9 MEIS1 HAPLN3 KHNYN ERAP1 MAST4 TTLL3 SAMD4B DLL1 LRCH1 PIEZO2 SATB1 RUFY3 ZHX2 USP36 STAT3 MPZL2 CEACAM1 TRIM56 BAZ2B IKZF2 PHLDB1 BACE2
ZNF292 ZSWIM6 GEM TRANK1 MMP19 RORA SYNE2 RNF144B TNS1 HOXD10 GTF2IRD1 GRAMD2B MXRA5 ARHGAP27 LCAT ZNF274 BLCAP FOXQ1 ARHGAP23 KRT15 LUC7L LENG8 RBFOX2 TSHZ3 SMG6

Transcription factor: BHLHE40 (basic helix-loop-helix family member e40)
